Organism: Escherichia coli K-12
Source: Gene Ontology annotations
Aspect: biological process
Evidence codes: IEA electronic annotation

Genes annotated directly (1):
- caiT (L-carnitine:gamma-butyrobetaine antiporter): involved in, IEA

GO term: (R)-carnitine transmembrane transport
The process in which (R)-carnitine is transported across a membrane.
Identifier: GO:1902270
Parent terms: is a (R)-carnitine transport; is a carnitine transmembrane transport
